Gene list: Nasopharyngeal Neoplasms
Species: Homo sapiens
Database: Harmonizome dataset GAD Gene-Disease Associations
Association: gene-disease associations curated from genetic association studies
Measurement: genetic association by data aggregation from genome-wide association and other genetic association studies

Genes (40):
- ITGA9 (integrin subunit alpha 9)
- MICA (MHC class I polypeptide-related sequence A)
- RASA1 (RAS p21 protein activator 1)
- CYP2E1 (cytochrome P450 family 2 subfamily E member 1)
- ABCB1 (ATP binding cassette subfamily B member 1)
- TNFRSF19 (TNF receptor superfamily member 19)
- XRCC1 (X-ray repair cross complementing 1)
- IL10 (interleukin 10)
- HLA-DRB1 (major histocompatibility complex, class II, DR beta 1)
- IFNG (interferon gamma)
- MTHFR (methylenetetrahydrofolate reductase)
- CDKN2B (cyclin dependent kinase inhibitor 2B)
- TNF (tumor necrosis factor)
- FAS (Fas cell surface death receptor)
- IL12A (interleukin 12A)
- CDKN2A (cyclin dependent kinase inhibitor 2A)
- MDM2 (MDM2 proto-oncogene)
- HLA-DQB1 (major histocompatibility complex, class II, DQ beta 1)
- ERCC1 (ERCC excision repair 1, endonuclease non-catalytic subunit)
- IL1B (interleukin 1 beta)
- TP53 (tumor protein p53)
- IL16 (interleukin 16)
- IL27 (interleukin 27)
- VEGFA (vascular endothelial growth factor A)
- CDH1 (cadherin 1)
- HP (haptoglobin)
- CXCL8 (C-X-C motif chemokine ligand 8)
- HLA-C (major histocompatibility complex, class I, C)
- IL2 (interleukin 2)
- HLA-A (major histocompatibility complex, class I, A)
- BRAF (B-Raf proto-oncogene, serine/threonine kinase)
- HLA-B (major histocompatibility complex, class I, B)
- CD209 (CD209 molecule)
- IL18 (interleukin 18)
- FASLG (Fas ligand)
- MECOM (MDS1 and EVI1 complex locus)
- GSTT1 (glutathione S-transferase theta 1)
- PIK3CA (phosphatidylinositol-4,5-bisphosphate 3-kinase catalytic subunit alpha)
- GSTM1 (glutathione S-transferase mu 1)
- TLR3 (toll like receptor 3)
